Carcinoma of anal margin
Homo sapiens, DisGeNET, all sources

UMLS: C0349534
Class: Neoplastic Process

Score below 0.1, mostly text-mined (33):
- TP53 (tumor protein p53)
- CDKN2A (cyclin dependent kinase inhibitor 2A)
- H3P10 (H3 histone pseudogene 10)
- SMUG1 (single-strand-selective monofunctional uracil-DNA glycosylase 1)
- APC (APC regulator of Wnt signaling pathway)
- DCC (DCC netrin 1 receptor)
- PIK3CA (phosphatidylinositol-4,5-bisphosphate 3-kinase catalytic subunit alpha)
- PIK3CB (phosphatidylinositol-4,5-bisphosphate 3-kinase catalytic subunit beta)
- PIK3CD (phosphatidylinositol-4,5-bisphosphate 3-kinase catalytic subunit delta)
- PIK3CG (phosphatidylinositol-4,5-bisphosphate 3-kinase catalytic subunit gamma)
- CD274 (CD274 molecule)
- AGRP (agouti related neuropeptide)
- AKT1 (AKT serine/threonine kinase 1)
- BRAF (B-Raf proto-oncogene, serine/threonine kinase)
- CASP8 (caspase 8)
- PLK3 (polo like kinase 3)
- HRAS (HRas proto-oncogene, GTPase)
- IGF1R (insulin like growth factor 1 receptor)
- IGF2 (insulin like growth factor 2)
- IL18 (interleukin 18)
- IDO1 (indoleamine 2,3-dioxygenase 1)
- INSRR (insulin receptor related receptor)
- SMAD4 (SMAD family member 4)
- MCM2 (minichromosome maintenance complex component 2)
- MDM2 (MDM2 proto-oncogene)
- PTEN (phosphatase and tensin homolog)
- STAT3 (signal transducer and activator of transcription 3)
- TOP2A (DNA topoisomerase II alpha)
- ARID1A (AT-rich interaction domain 1A)
- ARTN (artemin)
- MACROH2A2 (macroH2A.2 histone)
- PPP1R2C (PPP1R2 family member C)
- MIR15B (microRNA 15b)
